Organism: Homo sapiens
Source: Alliance of Genome Resources disease annotations
Evidence codes: IAGP association of genotype and phenotype; IEP expression pattern

Associated genes (5):
- HLA-DRB5 (major histocompatibility complex, class II, DR beta 5): implicated, IAGP PMID:15201511
- HLA-DQB1 (major histocompatibility complex, class II, DQ beta 1): implicated, IAGP PMID:19722042; IAGP PMID:22786832
- NEFL (neurofilament light chain): marker, IEP PMID:31383792
- HLA-DRB1 (major histocompatibility complex, class II, DR beta 1): implicated, IAGP PMID:19722042; IAGP PMID:15201511; IAGP PMID:22786832
- IFNG (interferon gamma): marker, IEP PMID:11063842

Disease: acute disseminated encephalomyelitis
An encephalomyelitis characterized by inflammation located in brain and located in spinal cord that damages myelin. It usually occurs after viral infection, but also following vaccination, bacterial or parasitic infection.
Identifier: DOID:639
Synonyms: acute disseminated encephalitis; acute disseminated encephalomyelitides; ADEM; postexanthem encephalomyelitis; postinfectious encephalomyelitis
Parent terms: is a encephalomyelitis; is a Demyelinating Autoimmune Diseases, CNS; is a viral infectious disease
